# POU2AF1 (POU class 2 homeobox associating factor 1)

Organism: Homo sapiens
Source: TransmiR v3, ChIP-seq

Level 1: binding at a predicted promoter (144):
- hsa-mir-10395
- hsa-mir-10401
- hsa-mir-107
- hsa-mir-1180
- hsa-mir-1200
- hsa-mir-12126
- hsa-mir-12127
- hsa-mir-12128
- hsa-mir-12136
- hsa-mir-1229
- hsa-mir-1237
- hsa-mir-1244-1
- hsa-mir-1284
- hsa-mir-1294
- hsa-mir-1296
- hsa-mir-144
- hsa-mir-146b
- hsa-mir-151a
- hsa-mir-15a
- hsa-mir-16-1
- hsa-mir-17
- hsa-mir-18a
- hsa-mir-1976
- hsa-mir-19a
- hsa-mir-19b-1
- hsa-mir-20a
- hsa-mir-21
- hsa-mir-22
- hsa-mir-29b-2
- hsa-mir-29c
- hsa-mir-30a
- hsa-mir-3122
- hsa-mir-3143
- hsa-mir-3145
- hsa-mir-3162
- hsa-mir-3173
- hsa-mir-3183
- hsa-mir-320e
- hsa-mir-330
- hsa-mir-3609
- hsa-mir-3613
- hsa-mir-3648-1
- hsa-mir-3652
- hsa-mir-3674
- hsa-mir-3680-1
- hsa-mir-3680-2
- hsa-mir-3928
- hsa-mir-4256
- hsa-mir-4281
- hsa-mir-4285
- hsa-mir-4324
- hsa-mir-4425
- hsa-mir-4443
- hsa-mir-4452
- hsa-mir-4477a
- hsa-mir-4477b
- hsa-mir-4487
- hsa-mir-4489
- hsa-mir-4492
- hsa-mir-4496
- hsa-mir-4505
- hsa-mir-4506
- hsa-mir-4507
- hsa-mir-4513
- hsa-mir-4518
- hsa-mir-4519
- hsa-mir-451a
- hsa-mir-4521
- hsa-mir-4526
- hsa-mir-4530
- hsa-mir-4531
- hsa-mir-4537
- hsa-mir-4538
- hsa-mir-4539
- hsa-mir-4640
- hsa-mir-4667
- hsa-mir-4672
- hsa-mir-4674
- hsa-mir-4687
- hsa-mir-4693
- hsa-mir-4710
- hsa-mir-4732
- hsa-mir-4736
- hsa-mir-4746
- hsa-mir-4751
- hsa-mir-4755
- hsa-mir-4802
- hsa-mir-484
- hsa-mir-492
- hsa-mir-4999
- hsa-mir-499a
- hsa-mir-5004
- hsa-mir-5010
- hsa-mir-5087
- hsa-mir-5089
- hsa-mir-5190
- hsa-mir-5195
- hsa-mir-548at
- hsa-mir-548aw
- hsa-mir-548bb
- hsa-mir-548f-3
- hsa-mir-548h-2
- hsa-mir-5571
- hsa-mir-5692c-2
- hsa-mir-5693
- hsa-mir-5696
- hsa-mir-5700
- hsa-mir-5706
- hsa-mir-579
- hsa-mir-590
- hsa-mir-6073
- hsa-mir-6075
- hsa-mir-6080
- hsa-mir-612
- hsa-mir-6125
- hsa-mir-615
- hsa-mir-616
- hsa-mir-626
- hsa-mir-632
- hsa-mir-639
- hsa-mir-640
- hsa-mir-642a
- hsa-mir-642b
- hsa-mir-6506
- hsa-mir-6513
- hsa-mir-6516
- hsa-mir-659
- hsa-mir-6721
- hsa-mir-6724-1
- hsa-mir-6724-3
- hsa-mir-6738
- hsa-mir-6779
- hsa-mir-6784
- hsa-mir-6794
- hsa-mir-6799
- hsa-mir-6800
- hsa-mir-6822
- hsa-mir-6829
- hsa-mir-6877
- hsa-mir-6883
- hsa-mir-7703
- hsa-mir-9-2
- hsa-mir-92a-1
- hsa-mir-95

Level 2: binding at a promoter supported by high-throughput data (133):
hsa-let-7i, hsa-mir-1248, hsa-mir-1254-1, hsa-mir-1255b-2, hsa-mir-128-1, hsa-mir-1289-1, hsa-mir-1290, hsa-mir-1291, hsa-mir-1304, hsa-mir-1322, hsa-mir-146a, hsa-mir-148b, hsa-mir-15b, hsa-mir-16-2, hsa-mir-181a-1, hsa-mir-181b-1, hsa-mir-186, hsa-mir-1909, hsa-mir-26b, hsa-mir-301a, hsa-mir-3064, hsa-mir-30b, hsa-mir-30c-1, hsa-mir-30d, hsa-mir-30e,
hsa-mir-3130-2, hsa-mir-3142, hsa-mir-3146, hsa-mir-3157, hsa-mir-3164, hsa-mir-3165, hsa-mir-3181, hsa-mir-3198-2, hsa-mir-32, hsa-mir-324, hsa-mir-33a, hsa-mir-3607, hsa-mir-3610, hsa-mir-3654, hsa-mir-3655, hsa-mir-3656, hsa-mir-3667, hsa-mir-3940, hsa-mir-4258, hsa-mir-4457, hsa-mir-4459, hsa-mir-4461, hsa-mir-4482, hsa-mir-4485, hsa-mir-4515,
hsa-mir-4517, hsa-mir-454, hsa-mir-4641, hsa-mir-4642, hsa-mir-4646, hsa-mir-4666a, hsa-mir-4673, hsa-mir-4690, hsa-mir-4691, hsa-mir-4695, hsa-mir-4706, hsa-mir-4721, hsa-mir-4744, hsa-mir-4748, hsa-mir-4750, hsa-mir-4753, hsa-mir-4771-2, hsa-mir-4781, hsa-mir-4797, hsa-mir-4800, hsa-mir-5047, hsa-mir-5088, hsa-mir-5187, hsa-mir-548e, hsa-mir-548l,
hsa-mir-553, hsa-mir-5585, hsa-mir-5690, hsa-mir-581, hsa-mir-593, hsa-mir-597, hsa-mir-598, hsa-mir-6133, hsa-mir-638, hsa-mir-641, hsa-mir-643, hsa-mir-650, hsa-mir-6505, hsa-mir-6515, hsa-mir-658, hsa-mir-6733, hsa-mir-6747, hsa-mir-6749, hsa-mir-6750, hsa-mir-6758, hsa-mir-6759, hsa-mir-6762, hsa-mir-6766, hsa-mir-6785, hsa-mir-6786,
hsa-mir-6791, hsa-mir-6793, hsa-mir-6797, hsa-mir-6798, hsa-mir-6801, hsa-mir-6802, hsa-mir-6803, hsa-mir-6804, hsa-mir-6805, hsa-mir-6823, hsa-mir-6832, hsa-mir-6833, hsa-mir-6834, hsa-mir-6838, hsa-mir-6840, hsa-mir-6851, hsa-mir-6852, hsa-mir-6853, hsa-mir-6862-1, hsa-mir-6862-2, hsa-mir-6873, hsa-mir-6878, hsa-mir-6884, hsa-mir-6886, hsa-mir-6890,
hsa-mir-7113, hsa-mir-761, hsa-mir-769, hsa-mir-7847, hsa-mir-8077, hsa-mir-8086, hsa-mir-933, hsa-mir-942
